positive regulation of midbrain dopaminergic neuron differentiation (GO:1904958)
Mus musculus, miEAA, GO Annotations indirect mature

microRNAs (4):
- mmu-miR-185-5p
- mmu-miR-3473a
- mmu-miR-741-3p
- mmu-miR-882
